# NAD+-protein mono-ADP-ribosyltransferase activity

Organism: Gallus gallus
Source: Gene Ontology annotations
Aspect: molecular function
Evidence codes: IBA biological aspect of ancestor; IEA electronic annotation; ISS sequence or structural similarity

Catalysis of the reaction: amino acyl-[protein] + NAD+ = H+ + (ADP-D-ribosyl)-amino acyl-[protein] + nicotinamide.

Genes annotated directly (4):
- PARP1 (poly(ADP-ribose) polymerase 1): enables, IEA; ISS
- PARP11 (poly(ADP-ribose) polymerase family member 11): enables, IBA; IEA
- PARP12 (poly(ADP-ribose) polymerase family member 12): enables, IBA; IEA
- TIPARP (TCDD inducible poly(ADP-ribose) polymerase): enables, IBA; IEA

Genes annotated directly: enables, IEA (6):
- PARP16 (poly(ADP-ribose) polymerase family member 16)
- PARP3 (poly(ADP-ribose) polymerase family member 3)
- PARP4 (poly(ADP-ribose) polymerase family member 4)
- PARP8 (poly(ADP-ribose) polymerase family member 8)
- TNKS (tankyrase)
- TNKS2 (tankyrase 2)

Further genes annotated to more specific terms (11):
- ART1E (ADP-ribosyltransferase 1E)
- ART1 (ADP-ribosyltransferase 1)
- PARP9 (poly(ADP-ribose) polymerase family member 9)
- ART4 (ADP-ribosyltransferase 4)
- ART1D (ADP-ribosyltransferase 1D)
- ART1C (ADP-ribosyltransferase 1C)
- PARP6 (poly(ADP-ribose) polymerase family member 6)
- ART1A (ADP-ribosyltransferase 1A)
- ART1B (ADP-ribosyltransferase 1B)
- ART1F (ADP-ribosyltransferase 1F)
- A0A8V0X9K0

Identifier: GO:1990404
Synonyms: protein ADP-ribosylase activity; protein mono-ADP-ribosyltransferase activity
Parent terms: is a pentosyltransferase activity; is a catalytic activity, acting on a protein
Child terms with annotated genes: NAD+-protein-arginine ADP-ribosyltransferase activity (9); NAD+-protein-C-terminal glycine ADP-ribosyltransferase activity (1); NAD+-protein-cysteine ADP-ribosyltransferase activity (2); NAD+-protein-lysine ADP-ribosyltransferase activity (2); NAD+-protein-serine ADP-ribosyltransferase activity (1); NAD+-protein-aspartate ADP-ribosyltransferase activity (4); NAD+-protein-glutamate ADP-ribosyltransferase activity (3); NAD+-protein-tyrosine ADP-ribosyltransferase activity (1); NAD+-protein-histidine ADP-ribosyltransferase activity (1)
